Organism: Homo sapiens
Source: DisGeNET, all sources
Class: Disease or Syndrome

Score below 0.1, mostly text-mined (57):
- HTR3A (5-hydroxytryptamine receptor 3A)
- IL10 (interleukin 10)
- NGF (nerve growth factor)
- SLC6A4 (solute carrier family 6 member 4)
- TNF (tumor necrosis factor)
- BDNF (brain derived neurotrophic factor)
- F2RL1 (F2R like trypsin receptor 1)
- FGFR4 (fibroblast growth factor receptor 4)
- LEP (leptin)
- MYLK (myosin light chain kinase)
- TPH1 (tryptophan hydroxylase 1)
- FGF19 (fibroblast growth factor 19)
- KLB (klotho beta)
- HTR3E (5-hydroxytryptamine receptor 3E)
- AQP8 (aquaporin 8)
- BCHE (butyrylcholinesterase)
- C4BPA (complement component 4 binding protein alpha)
- CDC42 (cell division cycle 42)
- CNR1 (cannabinoid receptor 1)
- FN1 (fibronectin 1)
- GOT2 (glutamic-oxaloacetic transaminase 2)
- GUCA2B (guanylate cyclase activator 2B)
- HLA-DQA1 (major histocompatibility complex, class II, DQ alpha 1)
- HP (haptoglobin)
- HTR7 (5-hydroxytryptamine receptor 7)
- IFIT3 (interferon induced protein with tetratricopeptide repeats 3)
- CXCL8 (C-X-C motif chemokine ligand 8)
- MPO (myeloperoxidase)
- OPRM1 (opioid receptor mu 1)
- P2RY2 (purinergic receptor P2Y2)
- P2RY4 (pyrimidinergic receptor P2Y4)
- RBP2 (retinol binding protein 2)
- S100A10 (S100 calcium binding protein A10)
- SCN9A (sodium voltage-gated channel alpha subunit 9)
- CCL20 (C-C motif chemokine ligand 20)
- TAC1 (tachykinin precursor 1)
- TFF1 (trefoil factor 1)
- TLR4 (toll like receptor 4)
- VIP (vasoactive intestinal peptide)
- TRPV1 (transient receptor potential cation channel subfamily V member 1)
- NR1I2 (nuclear receptor subfamily 1 group I member 2)
- CLDN2 (claudin 2)
- ADIPOQ (adiponectin, C1Q and collagen domain containing)
- TNFSF15 (TNF superfamily member 15)
- PDZD2 (PDZ domain containing 2)
- CLDN15 (claudin 15)
- NXPH1 (neurexophilin 1)
- MLXIPL (MLX interacting protein like)
- SLC52A1 (solute carrier family 52 member 1)
- RETN (resistin)
- NHERF4 (NHERF family PDZ scaffold protein 4)
- MYLK2 (myosin light chain kinase 2)
- MYLK3 (myosin light chain kinase 3)
- OR2AG1 (olfactory receptor family 2 subfamily AG member 1)
- MIR200A (microRNA 200a)
- MIR510 (microRNA 510)
- OCLN (occludin)

Disease: Diarrhoea predominant irritable bowel syndrome
UMLS: C1262211
